Organism: Mus musculus
Source: Gene Ontology annotations
Aspect: molecular function
Evidence codes: IBA biological aspect of ancestor; IDA direct assay; IEA electronic annotation; IGI genetic interaction; IMP mutant phenotype; ISO sequence orthology

Genes annotated directly (3):
- Erbb3: enables, IMP (part of neuromuscular junction development; part of ERBB signaling pathway; part of positive regulation of JNK cascade) PMID:10521398; IMP (part of ERBB2-ERBB3 signaling pathway) PMID:18760695; IGI with Nrg1 PMID:8653787; IBA; 3 more
- Erbb4: enables, IMP PMID:19632177; IDA (part of ERBB4-ERBB4 signaling pathway; occurs in plasma membrane) PMID:23033483; IDA (part of ERBB4-ERBB4 signaling pathway) PMID:28822966; IDA (part of ERBB4 signaling pathway) PMID:28822966; 9 more
- Rtn4r: enables, IDA PMID:22923615

GO term: neuregulin receptor activity
Combining with a neuregulin, a member of the EGF family of growth factors, and transmitting the signal from one side of the membrane to the other to initiate a change in cell activity.
Identifier: GO:0038131
Synonyms: NRG receptor activity
Parent terms: is a transmembrane signaling receptor activity
